Relations of Homo sapiens RPA3 in curated interaction databases, through Pathway Commons

RPA3 interacts with AARSD1 (BioGRID) [PMID 22863883]; ACTA2 (BioGRID) [PMID 24332808]; ACTB (IntAct/BioGRID) [PMID 19338310, 24332808]; ACTBL2 (BioGRID) [PMID 24332808]; ADAR (BioGRID) [PMID 24332808]; ADD1 (BioGRID) [PMID 24332808]; AHNAK (BioGRID) [PMID 24332808]; AIFM1 (IntAct/BioGRID) [PMID 29568061]; AJUBA (BioGRID) [PMID 29934626]; AKAP8 (BioGRID) [PMID 24332808]; ALPP (BioGRID) [PMID 24332808]; AMBRA1 (BioGRID) [PMID 30166453]; ANXA2 (BioGRID) [PMID 24332808]; AP1B1 (BioGRID) [PMID 24332808]; AP2A1 (BioGRID) [PMID 24332808]; AP2A2 (BioGRID) [PMID 24332808]; AP2B1 (BioGRID) [PMID 24332808]; APEX1 (BioGRID) [PMID 24332808]; ARG1 (BioGRID) [PMID 24332808]; ARHGEF2 (BioGRID) [PMID 24332808]; ARPC4 (BioGRID) [PMID 22863883]; ARPC5 (BioGRID) [PMID 22863883]; ASAP1 (BioGRID) [PMID 35831314]; ATF1 (BioGRID) [PMID 24332808]; ATP5PO (BioGRID) [PMID 24332808].
RPA3 interacts with ATP6V0D1 (BioGRID) [PMID 24332808]; ATR (BioGRID) [PMID 24332808]; ATRIP (BioGRID) [PMID 23723247, 24332808]; ATXN3 (BioGRID) [PMID 30455355]; BAG1 (BioGRID) [PMID 22863883]; BAG2 (BioGRID) [PMID 24332808]; BAP1 (BioGRID) [PMID 35446349]; BBX (BioGRID) [PMID 24332808]; BCAP31 (BioGRID) [PMID 24332808]; BCAS2 (BioGRID) [PMID 24332808]; BLM (IntAct/BioGRID) [PMID 12724401, 15775963, 24126761, 24332808, 30279242, 35831314]; BMI1 (IntAct/BioGRID) [PMID 34316702]; BRCA1 (IntAct/BioGRID) [PMID 29656893]; BRD4 (BioGRID) [PMID 32416067, 35987950]; BTF3 (BioGRID) [PMID 33644029]; BUB3 (BioGRID) [PMID 24332808]; C7orf50 (BioGRID) [PMID 24332808]; CALD1 (BioGRID) [PMID 24332808]; CALR (BioGRID) [PMID 22863883]; CANX (BioGRID) [PMID 24332808]; CAPRIN1 (BioGRID) [PMID 24332808]; CAPZA1 (BioGRID) [PMID 24332808]; CAPZA2 (BioGRID) [PMID 35831314]; CAPZB (BioGRID) [PMID 35271311]; CAV1 (BioGRID) [PMID 24332808].
RPA3 interacts with CCAR2 (BioGRID) [PMID 24332808]; CCNA2 (BioGRID) [PMID 35831314]; CCNB1 (BioGRID) [PMID 35831314]; CCND2 (BioGRID) [PMID 27371349]; CCNF (BioGRID) [PMID 36114006]; CCNH (BioGRID) [PMID 24332808]; CDC5L (BioGRID) [PMID 24332808, 35831314]; CDK1 (BioGRID) [PMID 35831314]; CDK2 (BioGRID) [PMID 35831314]; CDK7 (BioGRID) [PMID 24332808]; CDKN2AIP (BioGRID) [PMID 24332808]; CELF1 (BioGRID) [PMID 24332808]; CEP162 (IntAct/BioGRID) [PMID 26638075]; CFTR (IntAct) [PMID 36012204]; CHD1L (IntAct/DIP/BioGRID) [PMID 19666485]; CHD4 (BioGRID) [PMID 24332808]; CHERP (BioGRID) [PMID 24332808]; CHMP4B (BioGRID) [PMID 31586073]; CHTF18 (BioGRID) [PMID 24332808]; CKAP5 (BioGRID) [PMID 24332808]; CLEC4E (BioGRID) [PMID 34709727]; CLINT1 (BioGRID) [PMID 24332808]; CLSPN (IntAct/BioGRID) [PMID 24126761]; CLTC (BioGRID) [PMID 24332808]; CNBP (IntAct/BioGRID) [PMID 17353931].
RPA3 interacts with COBL (BioGRID) [PMID 24332808]; COPA (BioGRID) [PMID 24332808]; CPSF1 (BioGRID) [PMID 24332808]; CPSF7 (BioGRID) [PMID 24332808]; CSNK1A1 (BioGRID) [PMID 24332808]; CSNK1A1L (BioGRID) [PMID 24332808]; CSNK2A2 (BioGRID) [PMID 24332808]; CST1 (BioGRID) [PMID 36369321]; CTNNBIP1 (IntAct/BioGRID) [PMID 17353931]; CTSL (BioGRID) [PMID 34709727]; CTTN (BioGRID) [PMID 24332808]; CUL1 (BioGRID) [PMID 24332808, 34237211]; CUL3 (IntAct/BioGRID) [PMID 21145461, 35563538]; DAZAP1 (BioGRID) [PMID 24332808]; DDB1 (BioGRID) [PMID 24332808]; DDX1 (BioGRID) [PMID 24332808]; DDX17 (BioGRID) [PMID 24332808]; DDX23 (BioGRID) [PMID 24332808]; DDX39A (BioGRID) [PMID 32393512]; DDX3X (BioGRID) [PMID 24332808]; DDX46 (BioGRID) [PMID 24332808]; DDX5 (BioGRID) [PMID 24332808]; DDX51 (IntAct/BioGRID) [PMID 24981860]; DHPS (BioGRID) [PMID 22863883]; DHX15 (BioGRID) [PMID 24332808].
RPA3 interacts with DHX36 (BioGRID) [PMID 24332808]; DHX9 (BioGRID) [PMID 24332808]; DIDO1 (BioGRID) [PMID 24332808]; DLD (IntAct/BioGRID) [PMID 29128334]; DNA2 (BioGRID) [PMID 24332808]; DNAJC9 (BioGRID) [PMID 24332808]; DNM1L (IntAct/BioGRID) [PMID 29128334]; DNTTIP1 (BioGRID) [PMID 24332808]; DPP4 (BioGRID) [PMID 34709727]; DSP (BioGRID) [PMID 24332808]; DTX2 (BioGRID) [PMID 32937373]; DTX3L (BioGRID) [PMID 24332808]; DYNC1LI1 (BioGRID) [PMID 35831314]; E2F4 (BIND/BioGRID) [PMID 11799066, 35253629]; EDC4 (BioGRID) [PMID 24332808]; EEF1A1 (BioGRID) [PMID 24332808]; EEF1A2 (BioGRID) [PMID 24332808]; EFTUD2 (BioGRID) [PMID 24332808]; EGFR (BioGRID) [PMID 24332808]; EGLN3 (BioGRID) [PMID 26972000]; EIF1B (IntAct/BioGRID) [PMID 17353931]; EIF2S1 (BioGRID) [PMID 24332808]; EIF2S2 (BioGRID) [PMID 24332808]; ELAVL1 (BioGRID) [PMID 24332808]; EMG1 (BioGRID) [PMID 24332808].
RPA3 interacts with EP300 (BioGRID) [PMID 30110629]; EPRS1 (BioGRID) [PMID 24332808]; ERCC1 (BioGRID) [PMID 24036546]; ERCC6L (IntAct/BioGRID) [PMID 17353931]; ERGIC1 (BioGRID) [PMID 24332808]; ESRP2 (BioGRID) [PMID 24332808]; ESYT1 (BioGRID) [PMID 24332808]; ETAA1 (BioGRID) [PMID 27723720]; EWSR1 (BioGRID) [PMID 24332808]; EXOC4 (BioGRID) [PMID 35831314]; EXOC6B (BioGRID) [PMID 35831314]; EXOSC10 (BioGRID) [PMID 24332808]; EXOSC7 (BioGRID) [PMID 24332808]; EXOSC8 (BioGRID) [PMID 24332808]; EYA1 (IntAct/BioGRID) [PMID 27880917]; EYA4 (IntAct/BioGRID) [PMID 27880917]; EZR (IntAct/BioGRID) [PMID 29568061]; FAS (BioGRID) [PMID 34917906]; FBH1 (BioGRID) [PMID 23319600, 24332808]; FBL (BioGRID) [PMID 24332808]; FBP1 (BioGRID) [PMID 32041737]; FKBP15 (BioGRID) [PMID 24332808]; FLNA (BioGRID) [PMID 24332808]; FOXA1 (BioGRID) [PMID 30572598]; FOXA3 (IntAct/BioGRID) [PMID 25609649].
RPA3 interacts with FOXB1 (IntAct/BioGRID) [PMID 25609649]; FOXP1 (IntAct/BioGRID) [PMID 25609649]; FUBP3 (BioGRID) [PMID 24332808]; FUS (BioGRID) [PMID 24332808]; FYCO1 (IntAct/BioGRID) [PMID 20562859]; GAPDH (BioGRID) [PMID 24332808]; GATA4 (IntAct/BioGRID) [PMID 35140242]; GEMIN4 (BioGRID) [PMID 24332808]; GEMIN5 (BioGRID) [PMID 24332808, 35831314]; GINS4 (IntAct/BioGRID) [PMID 24126761]; GRHL1 (IntAct) [PMID 35013237]; GRPEL1 (BioGRID) [PMID 22863883]; GTF2H3 (BioGRID) [PMID 24332808]; GTF2I (BioGRID) [PMID 24332808]; GTF3C2 (BioGRID) [PMID 24332808]; H2AC18 (DIP) [PMID 19666485]; H2AC19 (DIP) [PMID 19666485]; H2AC25 (DIP) [PMID 19666485]; H2AC4 (BioGRID) [PMID 27248496]; H2AC8 (BioGRID) [PMID 27248496]; H2AX (DIP) [PMID 19666485]; H2AZ1 (DIP) [PMID 19666485]; H2BC10 (BioGRID) [PMID 34079125]; H2BC12 (DIP) [PMID 19666485]; H2BC3 (DIP/BioGRID) [PMID 19666485, 27248496].
RPA3 interacts with H2BC4 (BioGRID) [PMID 34079125]; H2BC6 (BioGRID) [PMID 34079125]; H2BC7 (BioGRID) [PMID 34079125]; H2BC8 (BioGRID) [PMID 34079125]; H3-3A (DIP) [PMID 19666485]; H3-3B (DIP) [PMID 19666485]; H4C1 (BioGRID) [PMID 27248496, 30804502]; H4C11 (BioGRID) [PMID 27248496, 30804502]; H4C12 (BioGRID) [PMID 27248496, 30804502]; H4C13 (BioGRID) [PMID 27248496, 30804502]; H4C14 (BioGRID) [PMID 27248496, 30804502]; H4C15 (BioGRID) [PMID 27248496, 30804502]; H4C16 (BioGRID) [PMID 27248496, 30804502]; H4C2 (BioGRID) [PMID 27248496, 30804502]; H4C3 (BioGRID) [PMID 27248496, 30804502]; H4C4 (BioGRID) [PMID 27248496, 30804502]; H4C5 (BioGRID) [PMID 27248496, 30804502]; H4C6 (BioGRID) [PMID 27248496, 30804502]; H4C8 (BioGRID) [PMID 27248496, 30804502]; H4C9 (BioGRID) [PMID 27248496, 30804502]; HCFC1 (BioGRID) [PMID 24332808]; HELB (IntAct/BioGRID) [PMID 24126761]; HERC2 (BioGRID) [PMID 22261722, 30279242]; HINT1 (IntAct/BioGRID) [PMID 24981860]; HLA-B (IntAct) [PMID 17353931].
RPA3 interacts with HLTF (IntAct/BioGRID) [PMID 24332808, 24981860]; HMCES (IntAct/BioGRID) [PMID 24981860]; HNRNPA0 (BioGRID) [PMID 24332808]; HNRNPA1 (BioGRID) [PMID 24332808]; HNRNPA2B1 (BioGRID) [PMID 24332808]; HNRNPA3 (BioGRID) [PMID 24332808]; HNRNPAB (BioGRID) [PMID 24332808]; HNRNPCL1 (BioGRID) [PMID 24332808]; HNRNPD (BioGRID) [PMID 24332808]; HNRNPDL (BioGRID) [PMID 24332808]; HNRNPF (BioGRID) [PMID 24332808]; HNRNPH1 (BioGRID) [PMID 24332808]; HNRNPK (BioGRID) [PMID 24332808]; HNRNPL (BioGRID) [PMID 24332808]; HNRNPM (BioGRID) [PMID 24332808]; HNRNPR (BioGRID) [PMID 24332808]; HNRNPU (BioGRID) [PMID 24332808]; HNRNPUL1 (BioGRID) [PMID 24332808]; HROB (BioGRID) [PMID 32528060]; HSPA5 (BioGRID) [PMID 24332808]; HSPA8 (BioGRID) [PMID 24332808]; HSPB1 (BioGRID) [PMID 24332808]; IFITM1 (BioGRID) [PMID 34709727]; IFITM3 (BioGRID) [PMID 34709727]; ILF2 (BioGRID) [PMID 24332808].
RPA3 interacts with ILF3 (BioGRID) [PMID 24332808]; IMPDH2 (BioGRID) [PMID 24332808]; INTS1 (BioGRID) [PMID 24332808]; INTS3 (BioGRID) [PMID 24332808]; INTS6 (BioGRID) [PMID 24332808]; IQGAP1 (BioGRID) [PMID 24332808]; IRF2 (IntAct/BioGRID) [PMID 30833792]; ITGB1 (BioGRID) [PMID 24332808]; JMJD6 (IntAct/BioGRID) [PMID 24981860]; KCNAB2 (BioGRID) [PMID 24332808]; KDM1A (BioGRID) [PMID 24332808]; KHDRBS1 (BioGRID) [PMID 24332808]; KTN1 (BioGRID) [PMID 35831314]; LDHA (BioGRID) [PMID 24332808]; LIG1 (BioGRID) [PMID 35831314]; LIG3 (BioGRID) [PMID 24332808]; LIMA1 (BioGRID) [PMID 24332808]; LIMCH1 (BioGRID) [PMID 24332808]; LIN28A (IntAct) [PMID 34816099]; LMAN2 (BioGRID) [PMID 24332808]; LMNA (IntAct/BioGRID) [PMID 29568061]; LMNB1 (BioGRID) [PMID 26344197]; LMO7 (BioGRID) [PMID 24332808]; LRRK2 (IntAct/BioGRID) [PMID 31046837]; LTN1 (BioGRID) [PMID 26344197].
RPA3 interacts with MAP4 (BioGRID) [PMID 24332808]; MATR3 (BioGRID) [PMID 24332808]; MCM2 (BioGRID/HPRD) [PMID 12614612]; MDC1 (BioGRID) [PMID 24332808]; MDH2 (BioGRID) [PMID 32877691]; MED4 (BioGRID) [PMID 24332808]; MEN1 (DIP) [PMID 12509449]; MIDEAS (BioGRID) [PMID 24332808]; MLH1 (BioGRID) [PMID 35831314]; MNAT1 (BioGRID) [PMID 24332808]; MORF4L2 (BioGRID) [PMID 24332808]; MOSPD2 (IntAct) [PMID 29858488]; MOV10 (BioGRID) [PMID 24332808]; MPG (BioGRID) [PMID 24332808]; MPRIP (BioGRID) [PMID 24332808]; MRE11 (BioGRID) [PMID 24332808]; MRFAP1 (IntAct) [PMID 17353931]; MSH2 (BioGRID) [PMID 24332808]; MSH3 (BioGRID) [PMID 24332808]; MSI2 (BioGRID) [PMID 24332808]; MTHFD1 (BioGRID) [PMID 24332808]; MTREX (BioGRID) [PMID 24332808]; MYC (BioGRID) [PMID 36424410]; MYH10 (BioGRID) [PMID 24332808]; MYH11 (BioGRID) [PMID 24332808].
RPA3 interacts with MYH9 (BioGRID) [PMID 24332808]; MYO1B (BioGRID) [PMID 24332808]; MYO1C (BioGRID) [PMID 24332808]; MYO1E (BioGRID) [PMID 24332808]; MYO1F (BioGRID) [PMID 24332808]; MYOF (BioGRID) [PMID 24332808]; NAA10 (BioGRID) [PMID 35831314]; NAPA (BioGRID) [PMID 24332808]; NBN (BioGRID) [PMID 24332808]; NCL (BioGRID) [PMID 24332808]; NEURL4 (BioGRID) [PMID 22261722]; NFATC2 (BioGRID) [PMID 27637333]; NIF3L1 (BioGRID) [PMID 22863883]; NIPBL (BioGRID) [PMID 24332808]; NKX2-1 (BioGRID) [PMID 28192407]; NKX2-5 (IntAct/BioGRID) [PMID 35140242]; NONO (BioGRID) [PMID 24332808]; NPM1 (BioGRID) [PMID 24332808]; NR2C2 (BioGRID) [PMID 30463901]; NTHL1 (BioGRID) [PMID 24332808]; NTPCR (BioGRID) [PMID 24332808]; NUDCD1 (BioGRID) [PMID 35831314]; NUDT21 (BioGRID) [PMID 24332808]; NUMA1 (BioGRID) [PMID 24332808]; NUPR1 (BioGRID) [PMID 32780723].
RPA3 interacts with PABPC1 (BioGRID) [PMID 24332808]; PABPC4 (BioGRID) [PMID 24332808]; PAK5 (IntAct/BioGRID) [PMID 17353931]; PARP1 (DIP/BioGRID) [PMID 19666485, 24332808, 35831314]; PARP12 (BioGRID) [PMID 24332808]; PARP14 (BioGRID) [PMID 24332808]; PARP2 (DIP) [PMID 19666485]; PARP3 (IntAct/BioGRID) [PMID 17353931]; PARP9 (BioGRID) [PMID 24332808]; PAX5 (BioGRID) [PMID 25609649]; PCF11 (BioGRID) [PMID 24332808]; PCNA (BioGRID) [PMID 11254741, 35831314]; PDHA1 (IntAct/BioGRID) [PMID 29128334, 35831314]; PDHB (BioGRID) [PMID 35831314]; PDS5A (BioGRID) [PMID 24332808]; PELP1 (BioGRID) [PMID 24332808]; PGRMC1 (BioGRID) [PMID 24332808]; PKIG (IntAct/BioGRID) [PMID 17353931]; PKP3 (BioGRID) [PMID 24332808]; PLRG1 (BioGRID) [PMID 35831314]; PNKP (BioGRID) [PMID 24332808]; POLA1 (BioGRID) [PMID 24332808, 35831314]; POLD1 (BioGRID) [PMID 22939629, 35831314]; POLE (BioGRID) [PMID 35831314]; POLL (IntAct/BioGRID) [PMID 27173435].
RPA3 interacts with POLR1B (BioGRID) [PMID 24332808]; POLR2E (BioGRID) [PMID 24332808]; PPP1CC (BioGRID) [PMID 24332808]; PPP1R10 (BioGRID) [PMID 24332808]; PPP1R12A (BioGRID) [PMID 24332808]; PPP2CA (BioGRID) [PMID 24332808]; PRDX1 (BioGRID) [PMID 24332808]; PRIM1 (BioGRID) [PMID 17035231]; PRIMPOL (IntAct/BioGRID) [PMID 24126761]; PRKDC (BioGRID) [PMID 24332808]; PRPF19 (BioGRID) [PMID 24332808, 24443570, 35831314]; PRPF40A (BioGRID) [PMID 24332808]; PRPF6 (BioGRID) [PMID 24332808]; PRPF8 (BioGRID) [PMID 24332808]; PRRC2A (BioGRID) [PMID 24332808]; PSIP1 (BioGRID) [PMID 24332808]; PTBP1 (BioGRID) [PMID 24332808]; PTGES3L-AARSD1 (BioGRID) [PMID 22863883]; PTPN7 (IntAct/BioGRID) [PMID 27880917]; PURB (BioGRID) [PMID 24332808]; RAB10 (BioGRID) [PMID 24332808]; RAB11B (BioGRID) [PMID 24332808]; RAB13 (BioGRID) [PMID 24332808]; RAB14 (BioGRID) [PMID 24332808]; RAB1A (BioGRID) [PMID 24332808].
RPA3 interacts with RAB2A (BioGRID) [PMID 24332808]; RAB35 (BioGRID) [PMID 24332808]; RAB5C (BioGRID) [PMID 24332808]; RAB6A (BioGRID) [PMID 24332808]; RAB6B (BioGRID) [PMID 24332808]; RAB7A (BioGRID) [PMID 24332808]; RAB8A (BioGRID) [PMID 24332808]; RAB9A (IntAct/BioGRID) [PMID 29568061]; RAD21 (BioGRID) [PMID 24332808]; RAD23B (IntAct/BioGRID) [PMID 24981860]; RAD50 (BioGRID) [PMID 24332808]; RAD51 (IntAct/BioGRID) [PMID 19338310]; RAD52 (IntAct/DIP/BioGRID) [PMID 8702565, 19338310, 24126761]; RAI14 (BioGRID) [PMID 24332808]; RALY (BioGRID) [PMID 24332808]; RARA (BioGRID) [PMID 24332808]; RAVER1 (BioGRID) [PMID 24332808]; RB1CC1 (BioGRID) [PMID 34226595]; RBFOX2 (BioGRID) [PMID 24332808]; RBM10 (BioGRID) [PMID 24332808]; RBM14 (BioGRID) [PMID 24332808]; RBM15 (BioGRID) [PMID 24332808]; RBM25 (BioGRID) [PMID 24332808]; RBM26 (BioGRID) [PMID 24332808]; RBM27 (BioGRID) [PMID 24332808].
RPA3 interacts with RBM39 (BioGRID) [PMID 24332808]; RBM4 (BioGRID) [PMID 24332808]; RFC1 (IntAct/BioGRID) [PMID 24332808, 24981860, 35831314]; RFC2 (IntAct/BioGRID) [PMID 24332808, 24981860]; RFC3 (BioGRID) [PMID 24332808]; RFC4 (IntAct/BioGRID) [PMID 24332808, 24981860]; RFC5 (IntAct/BioGRID) [PMID 24332808, 24981860]; RFWD3 (IntAct/BioGRID) [PMID 21504906, 21558276, 24126761, 24332808, 28575658, 29576527]; RIF1 (IntAct) [PMID 20711169]; RMDN1 (BioGRID) [PMID 35831314]; RMI1 (IntAct/BioGRID) [PMID 24126761, 24332808, 35831314]; RNASEH1 (BioGRID) [PMID 24332808]; RPA1 (BIND/IntAct/DIP/BioGRID/HPRD) [PMID 2159011, 7760808, 8157639, 8663111, 8663296, 8972858 and 18 more]; RPA2 (BIND/IntAct/DIP/BioGRID) [PMID 2159011, 7760808, 8157639, 8290566, 8663111, 8663296 and 23 more]; RPA4 (IntAct/DIP/BioGRID/HPRD) [PMID 7760808, 26186194, 28514442, 33961781]; RPL10L (BioGRID) [PMID 24332808]; RPL13A (BioGRID) [PMID 24332808]; RPL13P12 (BioGRID) [PMID 24332808]; RPL15 (BioGRID) [PMID 24332808]; RPL18 (BioGRID) [PMID 24332808]; RPL18A (BioGRID) [PMID 24332808]; RPL19 (BioGRID) [PMID 24332808]; RPL6 (BioGRID) [PMID 24332808]; RPL7 (BioGRID) [PMID 24332808]; RPL9 (BioGRID) [PMID 24332808].
RPA3 interacts with RPL9P7 (BioGRID) [PMID 24332808]; RPL9P8 (BioGRID) [PMID 24332808]; RPLP0 (BioGRID) [PMID 24332808]; RPRD1B (BioGRID) [PMID 24332808]; RPRD2 (BioGRID) [PMID 24332808]; RPS19 (IntAct/BioGRID) [PMID 24981860]; RPS20 (BioGRID) [PMID 35831314]; RPS3A (BioGRID) [PMID 24332808]; RPS5 (BioGRID) [PMID 24332808]; RPS7 (BioGRID) [PMID 24332808]; RPS7P4 (BioGRID) [PMID 24332808]; RPS8 (BioGRID) [PMID 24332808]; RPS9 (BioGRID) [PMID 24332808]; RTEL1 (BioGRID) [PMID 24332808]; RTN4 (BioGRID) [PMID 24332808]; RTRAF (BioGRID) [PMID 24332808]; RUVBL2 (BioGRID) [PMID 24332808]; S100A11 (IntAct/BioGRID) [PMID 24981860]; SCAF4 (BioGRID) [PMID 24332808]; SCAMP3 (BioGRID) [PMID 24332808]; SEC22B (BioGRID) [PMID 24332808]; SEH1L (BioGRID) [PMID 24332808]; SERPINB12 (BioGRID) [PMID 24332808]; SF3A1 (BioGRID) [PMID 24332808]; SF3B1 (BioGRID) [PMID 24332808].
RPA3 interacts with SF3B2 (BioGRID) [PMID 24332808]; SF3B3 (BioGRID) [PMID 24332808]; SF3B5 (IntAct/BioGRID) [PMID 24981860]; SFPQ (BioGRID) [PMID 24332808]; SKP2 (BioGRID) [PMID 34237211]; SLFN11 (BioGRID) [PMID 24332808]; SMARCA5 (BioGRID) [PMID 24332808]; SMARCAL1 (IntAct/BioGRID) [PMID 24126761, 24332808, 29576527]; SMARCC2 (BioGRID) [PMID 24332808]; SMC1A (BioGRID) [PMID 24332808]; SMC2 (BioGRID) [PMID 24332808]; SMC3 (BioGRID) [PMID 24332808]; SMC4 (BioGRID) [PMID 24332808]; SNRNP200 (BioGRID) [PMID 24332808]; SNRNP40 (BioGRID) [PMID 24332808]; SNRPB (BioGRID) [PMID 24332808]; SOD1 (IntAct/BioGRID) [PMID 29128334]; SOX2 (BioGRID) [PMID 34732716]; SPTAN1 (BioGRID) [PMID 24332808]; SPTBN1 (BioGRID) [PMID 24332808]; SRBD1 (BioGRID) [PMID 24332808]; SSBP1 (IntAct/BioGRID) [PMID 24981860, 32877691]; STAT5B (IntAct/BioGRID) [PMID 35140242]; STK38L (IntAct) [PMID 30108113]; STRBP (BioGRID) [PMID 24332808].
RPA3 interacts with SUPT16H (IntAct/BioGRID) [PMID 27173435]; SYMPK (BioGRID) [PMID 24332808]; SYNCRIP (BioGRID) [PMID 24332808]; TAF15 (BioGRID) [PMID 24332808]; TAGLN (IntAct) [PMID 32774160]; TAGLN2 (BioGRID) [PMID 24332808]; TARDBP (BioGRID) [PMID 24332808]; TBC1D22A (IntAct) [PMID 23572552]; TCERG1 (BioGRID) [PMID 24332808]; TCF7L2 (IntAct/BioGRID) [PMID 30833792]; TCOF1 (BioGRID) [PMID 24332808]; TERF2 (BioGRID) [PMID 24332808]; TERF2IP (BioGRID) [PMID 34079125]; TEX10 (BioGRID) [PMID 24332808]; TFE3 (IntAct/BioGRID) [PMID 17353931]; TFRC (BioGRID) [PMID 24332808]; TGOLN2 (IntAct/BioGRID) [PMID 29568061]; THOC1 (BioGRID) [PMID 24332808]; THOC2 (BioGRID) [PMID 24332808]; THOC6 (BioGRID) [PMID 24332808]; THOC7 (BioGRID) [PMID 24332808]; TIAL1 (BioGRID) [PMID 24332808]; TIMELESS (IntAct/BioGRID) [PMID 24126761]; TIMM13 (IntAct/BioGRID) [PMID 17353931]; TIPARP (BioGRID) [PMID 35439318].
RPA3 interacts with TIPIN (IntAct/BioGRID) [PMID 24126761]; TMEM33 (BioGRID) [PMID 24332808]; TMPO (BioGRID) [PMID 24332808]; TMPRSS11B (BioGRID) [PMID 34709727]; TMPRSS2 (BioGRID) [PMID 34709727]; TNIP2 (BioGRID) [PMID 27609421]; TOP1 (BioGRID) [PMID 35831314]; TOP2A (BioGRID) [PMID 24332808]; TOP2B (BioGRID) [PMID 24332808]; TOP3A (IntAct/BioGRID) [PMID 24126761, 24332808, 35831314]; TOP3B (BioGRID) [PMID 34709727]; TPM2 (BioGRID) [PMID 24332808]; TPX2 (BioGRID) [PMID 24332808]; TRAF6 (IntAct) [PMID 17353931]; TRIM14 (BioGRID) [PMID 29053956]; TRIM28 (BioGRID) [PMID 24332808]; TRIP12 (BioGRID) [PMID 24332808]; TSC22D1 (IntAct/BioGRID) [PMID 17353931]; TSR1 (BioGRID) [PMID 24332808]; TUBA1C (BioGRID) [PMID 24332808]; TUBA4A (BioGRID) [PMID 24332808]; TUBB (BioGRID) [PMID 24332808]; TUBB4B (BioGRID) [PMID 24332808]; U2SURP (BioGRID) [PMID 24332808]; UBA6 (BioGRID) [PMID 35831314].
RPA3 interacts with UBC (BioGRID) [PMID 24332808]; UBE2A (BioGRID) [PMID 26344197]; UBE2O (BioGRID) [PMID 36273042]; UBQLN2 (BioGRID) [PMID 33277362]; UBXN1 (BioGRID) [PMID 22939629]; UNC45A (BioGRID) [PMID 22939629]; UNG (BioGRID) [PMID 24332808]; UNK (BioGRID) [PMID 25737280]; USP37 (BioGRID) [PMID 26299517]; USP7 (BioGRID) [PMID 24332808]; VHL (IntAct/BioGRID) [PMID 17353931]; VPS35 (BioGRID) [PMID 35831314]; WAPL (BioGRID) [PMID 24332808]; WAS (BioGRID) [PMID 35768435]; WASHC4 (BioGRID) [PMID 24332808]; WASHC5 (BioGRID) [PMID 24332808]; WDHD1 (BioGRID) [PMID 24332808]; WDR3 (BioGRID) [PMID 24332808]; WDR33 (BioGRID) [PMID 24332808]; WDR76 (BioGRID) [PMID 27248496, 31353912]; WDR82 (BioGRID) [PMID 24332808]; WRN (IntAct/BioGRID) [PMID 24126761, 24332808, 27173435, 30279242]; XPA (BioGRID) [PMID 33961781, 35831314]; XPC (IntAct/BioGRID) [PMID 24981860]; XRCC1 (BioGRID) [PMID 24332808].
RPA3 interacts with XRCC5 (IntAct/DIP/BioGRID) [PMID 19666485, 24332808, 24981860]; XRCC6 (IntAct/DIP/BioGRID) [PMID 19666485, 24332808, 24981860]; XRN1 (BioGRID) [PMID 24332808]; XRN2 (BioGRID) [PMID 24332808]; YTHDF1 (BioGRID) [PMID 24332808]; YTHDF2 (BioGRID) [PMID 24332808]; YTHDF3 (BioGRID) [PMID 24332808]; ZCCHC8 (BioGRID) [PMID 24332808]; ZFR (BioGRID) [PMID 24332808]; ZNF598 (BioGRID) [PMID 24332808]; ZNF638 (BioGRID) [PMID 24332808]; ZRANB1 (BioGRID) [PMID 35944360]; ZUP1 (BioGRID) [PMID 29476094, 29563501, 29576527].
RPA3 is in a complex with BLM (CORUM) [PMID 12724401, 12973351, 15775963]; CCNA2 (CORUM) [PMID 12006500]; CCNB1 (CORUM) [PMID 12006500]; CDK1 (CORUM) [PMID 12006500]; CDK2 (CORUM) [PMID 12006500]; FANCA (CORUM) [PMID 12724401, 12973351]; FANCC (CORUM) [PMID 12724401, 12973351]; FANCE (CORUM) [PMID 12724401, 12973351]; FANCF (CORUM) [PMID 12724401, 12973351]; FANCG (CORUM) [PMID 12724401, 12973351]; FANCL (CORUM) [PMID 12724401, 12973351]; LIG1 (CORUM) [PMID 12006500]; MLH1 (CORUM) [PMID 12724401]; PARP1 (CORUM) [PMID 12006500]; POLA1 (CORUM) [PMID 12006500]; POLD1 (CORUM) [PMID 12006500]; POLE (CORUM) [PMID 12006500]; RFC1 (CORUM) [PMID 12006500]; RFC2 (CORUM) [PMID 12006500]; RMI1 (CORUM) [PMID 12724401, 15775963]; RPA1 (IntAct/CORUM) [PMID 2833742, 7760808, 9242902, 9430682, 10473346, 11927569 and 9 more]; RPA2 (IntAct/CORUM) [PMID 2833742, 9242902, 9430682, 10473346, 11927569, 12006500 and 7 more]; RPA4 (IntAct) [PMID 7760808, 14681455, 20545304]; TOP1 (CORUM) [PMID 12006500]; TOP3A (CORUM) [PMID 12724401, 12973351, 15775963].